# PMC7555965 F4

Organism: Homo sapiens
Source: Enrichr library PFOCR Pathways 2023
Set type: genes read from a pathway figure of a published paper
Resource: https://pfocr.wikipathways.org/

Genes (14):
AKT1, ASXL1, GNB1, JAK2, KRAS, MDM2, MTOR, PDK1, PHF6, PHF8, SET, SETBP1, STAT3, TNK2

Study: PMC7555965
